Organism: Mus musculus
Source: miEAA, NPInter mature

microRNAs (35):
- mmu-miR-539-3p
- mmu-miR-211-5p
- mmu-miR-129-2-3p
- mmu-miR-205-5p
- mmu-miR-449c-5p
- mmu-miR-682
- mmu-miR-760-3p
- mmu-miR-384-3p
- mmu-miR-155-5p
- mmu-miR-302c-3p
- mmu-miR-219a-5p
- mmu-miR-876-5p
- mmu-miR-411-3p
- mmu-miR-7670-3p
- mmu-miR-194-5p
- mmu-miR-381-3p
- mmu-miR-363-3p
- mmu-miR-6367
- mmu-miR-6539
- mmu-miR-500-3p
- mmu-miR-135b-5p
- mmu-miR-7a-5p
- mmu-miR-7b-5p
- mmu-miR-128-3p
- mmu-miR-379-5p
- mmu-miR-140-5p
- mmu-miR-7239-3p
- mmu-miR-294-3p
- mmu-miR-668-3p
- mmu-miR-135a-5p
- mmu-miR-501-3p
- mmu-miR-339-5p
- mmu-miR-30c-5p
- mmu-miR-204-5p
- mmu-miR-217-5p

microRNA set: NONMMUG005634
